Organism: Caenorhabditis elegans
Source: WormEnrichr library GO Molecular Function 2018
Set type: genes annotated to a Gene Ontology molecular function

Genes (13):
fic-1, flad-1, gld-2, gld-3, gld-4, hint-3, lin-46, moc-1, nmat-1, nmat-2, pap-1, pap-2, pap-3

Gene set: adenylyltransferase activity (GO:0070566)
